microRNA set: GO0006729 tetrahydrobiopterin biosynthetic process
Species: Homo sapiens
Database: miEAA, miRWalk GO mature

microRNAs (11):
- hsa-miR-335-5p
- hsa-miR-215-5p
- hsa-miR-331-3p
- hsa-miR-26b-5p
- hsa-miR-34a-5p
- hsa-miR-1-3p
- hsa-let-7b-5p
- hsa-miR-92a-3p
- hsa-miR-18a-5p
- hsa-miR-124-3p
- hsa-miR-192-5p
